Organism: Caenorhabditis elegans
Source: WormEnrichr library Anatomic Associations WormBase 2018
Set type: genes associated with an anatomical structure

Genes (15):
ace-2, avr-15, cho-1, coq-8, glr-4, itr-1, kvs-4, mig-13, plx-1, ptl-1, ser-2, sng-1, sra-36, unc-17, unc-53

Gene set: DA9(WBbt:0004857)
